GO term: phosphoribosyl-AMP cyclohydrolase activity
Species: Candida tropicalis MYA-3404
Database: Gene Ontology annotations
Description: Catalysis of the reaction: 1-(5-phosphonatoribosyl)-5'-AMP + H2O = 1-(5-phosphoribosyl)-5-[(5-phosphoribosylamino)methylideneamino]imidazole-4-carboxamide.
Identifier: GO:0004635
Parent terms: is a cyclohydrolase activity
Aspect: molecular function
Evidence codes: IEA electronic annotation

Genes annotated directly (1):
- HIS4 (trifunctional histidinol dehydrogenase/phosphoribosyl-AMP cyclohydrolase/phosphoribosyl-ATP diphosphatase): enables, IEA
